GO term: negative regulation of T-helper 1 type immune response
Species: Gallus gallus
Database: Gene Ontology annotations
Description: Any process that stops, prevents, or reduces the frequency, rate, or extent of a T-helper 1 type immune response.
Identifier: GO:0002826
Synonyms: down regulation of T-helper 1 type immune response; down-regulation of T-helper 1 type immune response; downregulation of T-helper 1 type immune response
Parent terms: is a negative regulation of adaptive immune response based on somatic recombination of immune receptors built from immunoglobulin superfamily domains; is a regulation of T-helper 1 type immune response
Regulates: negatively regulates T-helper 1 type immune response
Child terms with annotated genes: negative regulation of T-helper 1 cell differentiation (1)
Aspect: biological process
Evidence codes: IC inferred by curator; IEA electronic annotation

Genes annotated directly (2):
- IL33R (interleukin 33 receptor): involved in, IEA
- IL10 (interleukin 10): involved in, IC PMID:15294985

Further genes annotated to more specific terms (1):
ASCL2
